ZBTB7C (zinc finger and BTB domain containing 7C)
Homo sapiens, ChEA3 tissue library, muscle

Content: genes co-expressed with the factor in samples of this tissue

Co-expressed genes (300):
DCLK1, BCAS1, RASSF4, F13A1, TTC24, MYMK, AIF1L, MEGF10, MYOG, TAS1R1, HEYL, CHRD, PKP1, MRAS, VASH2, CEACAM16, MYBPH, TAMALIN, RAPGEF1, PACSIN1, PRUNE2, JAM2, SETD7, PLEKHG5, ST8SIA2,
ITGA7, ITGA6, INPPL1, ADGRA1, KLF5, MAL, ABLIM3, SHF, CTD-2195M15.1, FOLR1, HES6, CORO7, CYRIA, CDK18, RAB15, CLSTN2, NES, TTC9, AQP3, EXOG, THSD1, ADGRG5, AIRE, MMP11, OLFML2A,
CHRNG, ENO1P2, PIPOX, KCNA10, KIF5B, CH507-42P11.2, FMNL1, EGLN3, MTSS2, NCAM1, FCHSD2, HTR3E, BCL2L11, RSPH1, GABRR1, AZIN2, MOB1B, ASH2LP1, PGBD5, ADAMTS7P3, SYTL2, CTDSPL, KRT80, MAP1A, REEP1,
TMEM72, TNFRSF25, IFFO1, PURB, LFNG, ELAVL2, FLVCR2, SPATS2L, MAPRE3, RASGRF1, ARNT2, EIF2AP4, MAP3K7CL, KCNQ4, TSPAN33, RAPSN, PPM1E, GJD4, UTS2R, JPT1, SYT6, GPR153, LRRN1, RP11-386I14.3, TRMT112P5,
TUBA1A, CDK5R1, MTURN, PDE2A, GRAMD2B, SHISA2, CCDC54, AC010878.3, IL20RA, AFAP1L1, SORT1, SOHLH2, IL6RP1, GDPD5, ICOSLG, IGSF23, PLEKHG7, CCNY, PLAAT5, GPC2, CXCL13, DOK7, RPTN, TEAD4, CASQ2,
LMO7, CH507-9B2.2, C1QL4, MACF1, SERPINB12, RTN4, CHRNA1, CDH15, WWTR1, GNAZ, DMPK, CASS4, CH507-9B2.1, SEMA4C, CHRM4, TUBB6, DLL1, DAG1, MPRIP, PXN, CHIT1, CLIC4, LZTS1, KIAA1549, CALM1,
PNPLA3, FAM180B, MFSD2A, DOK3, ANKRD10, SGCD, ADGRG1, CHST15, HIVEP3, FADS3, USP17L1, NCKAP5L, VDR, ANKS1A, RP11-513O17.1, ADORA1, IGFBPL1, L1CAM, SERINC2, ZNF106, PALLD, GOLGA8B, UCP2, STYK1, GPSM2,
PSD2, IGKV1OR2-108, AQP5, TMEM169, SEPTIN4, CDV3, DMBT1, HSPB3, VSTM4, CXXC5, RP11-797H7.1, SHD, ARPP21, RBP1, RNF11, DTX4, PRKX, IL32, AC006130.4, CHRNB1, PRDX6, IGKV1D-22, PRR5, KCNH1, SNTB1,
OLFML2B, EXOC3L4, IGSF22, CCDC88C, VPS36, CSGALNACT2, KPRP, SLC44A3, ADAMTS14, ZNF668, IGLVI-63, LRRFIP1, MAMDC2, HSPA12A, RP11-241I20.4, C6orf15, VPS37B, SERPINA11, MICU1, C12orf42, IGFL1P1, TMEM108, VAMP5, IGKV2-23, PKNOX2,
CLLU1-AS1, LSP1, SPRR2G, CARD10, DPYSL5, GALNT17, RP1-186E20.1, FAM178B, PPFIA4, SH2D7, KCNH3, FRMPD1, INPP5K, CABP7, PPP2R3B, CMKLR1, TRDJ2, CDH13, GNAT1, DDTP1, RIOK3, SNAPC5P1, IGKV2D-24, MYL6B, TNNI1,
BTBD16, PTP4A2P2, COL5A3, AL078584.1, NDUFAF4P3, PCDH19, LCE3A, FOXO6, TNK2, LDLRAD3, HHAT, CERKL, RIPOR2, PITPNM3, C6orf118, TRAV30, LIMS1, GFRA1, RUNX1, ZEB2, LCNL1, IGKV2D-23, DOCK9, RP1-20N18.10, CAV3,
C1orf216, COX11, CH507-254M2.5, DOCK3, CTSH, ASB1, RGMB, TPM2, CAVIN4, KREMEN2, S100A4, MEF2C, SOX11, CSRNP2, TBATA, ATAT1, PHLDB1, C1orf105, SIRT2, ITGA4, RPS3AP53, TSPAN14, PREPL, STARD13, BHLHE40
